Phenotype: decreased telomere length
Species: Mus musculus
Database: Mouse Genome Informatics, Mammalian Phenotype annotations of single-gene genotypes
Description: reduction in the average length of the terminal repetitive DNA section of a chromosome that is involved in chromosomal replication and senescence and protects the end of the chromosome from deterioration; normal length is a few hundred base pairs
Identifier: MP:0030927
Synonyms: short telomeres; shortened telomeres; telomere shortening
Parent terms: is a abnormal telomere length

Genes whose perturbation gives this phenotype (9):
- Dkc1 (dyskeratosis congenita 1, dyskerin): Dkc1<tm1Ppp>/Y PMID:12522253
- Dna2 (DNA replication helicase/nuclease 2): Dna2<tm1.1Lzhg>/Dna2<+> PMID:23604072
- Fancc (Fanconi anemia, complementation group C): Fancc<tm1Mab>/Fancc<tm1Mab> PMID:20022886
- Neil2 (nei like 2 (E. coli)): Neil2<tm1.1Tkhz>/Neil2<tm1.1Tkhz> PMID:26245904
- Pold3 (polymerase (DNA-directed), delta 3, accessory subunit): Pold3<em1Linl>/Pold3<+> PMID:29447390
- Terc (telomerase RNA component): Terc<tm1Rdp>/Terc<tm1Rdp> PMID:17785530
- Tert (telomerase reverse transcriptase): Tert<tm1Rdp>/Tert<tm1Rdp> PMID:16651430; Tert<tm2.1Rdp>/Tert<tm2.1Rdp> PMID:21113150
- Tinf2 (Terf1 (TRF1)-interacting nuclear factor 2): Tinf2<tm2.2Tdl>/Tinf2<+> PMID:24449270
- Trp53 (transformation related protein 53): Trp53<tm1.1Tldo>/Trp53<tm1.1Tldo> PMID:23770245
